Marinomonas sp. MWYL1: curated Gene Ontology annotations
Source: UniProt-GOA
Evidence codes: IDA direct assay; ISS sequence or structural similarity

carbohydrate catabolic process (biological process, GO:0016052)
- Mmwyl1_0037 (D-galactonate dehydratase family member Mmwyl1_0037): involved in, IDA PMID:24697546

glycerol metabolic process (biological process, GO:0006071)
- glpK (Glycerol kinase): involved in, ISS

periplasmic space (cellular component, GO:0042597)
- aphA (Class B acid phosphatase): located in, ISS

glycerol kinase activity (molecular function, GO:0004370)
- glpK: enables, ISS

magnesium ion binding (molecular function, GO:0000287)
- Mmwyl1_0037: enables, IDA PMID:24697546

mannonate dehydratase activity (molecular function, GO:0008927)
- Mmwyl1_0037: enables, IDA PMID:24697546

transaldolase activity (molecular function, GO:0004801)
- tal (Transaldolase): enables, ISS
